# Cutaneous Candidiasis

Organism: Homo sapiens
Source: DisGeNET, all sources
Class: Disease or Syndrome

Score below 0.1, mostly text-mined (9):
ACTB, APCS, ELK3, CXCL10, SH2D1A, PSAP, TLR2, TLR3, LRRCC1

UMLS: C0006846
